# ROSE Cluster 5

Organism: Homo sapiens
Source: Enrichr library DisGeNET
Set type: genes associated with a disease
Resource: https://www.disgenet.org

Genes (13):
ACSM2A, ATAD2, CCL5, CCR5, CXCR4, CXCR6, ERVK-18, ERVK-20, ERVW-1, ITIH4, KLF2, SCD5, SLIT2
